Organism: Homo sapiens
Source: Enrichr library Rummagene signatures
Set type: gene sets mined from supplementary tables of open-access papers
Resource: https://rummagene.com/

Labelled down (53):
PRKD1 HYAL3 CXCL3 APOL1 B4GALT1 ANO6 SCG2 TNFRSF10A RELB APOL3 CXCL5 APOL4 BLNK CXCL2 CXCL6 TNFRSF10B TNFRSF11B MIF APOL2 ELF3 HYAL1 STAB1 IL36R CXCL1 CD27
TNFAIP6 F11R CAMK4 RIPK2 BMPR1B TNFRSF10C NFATC4 IL24 PRDX5 TNFAIP3 AOX1 PARK7 ABCF1 AXL NTRK2 FFAR2 PTGS1 IL5RA PTGS2 VNN1 NFKB2 IL1RAP TNFRSF10D REL IL17RE
PRKCZ ZC3H12A TNFRSF9

Gene list: PMC7471622-mmc5.xlsx-down Wih Age NB adult-Unnamed 12
Study: PMC7471622
